Organism: Mus musculus
Source: MSigDB 2026.2.Mm, GO biological process

Members (88):
Abca1, Abcb1a, Abcb1b, Abcc1, Abcc2, Abcc4, Abcc5, Abcg2, Abcg3, Agrn, Ano6, Atp12a, Atp1a1, Atp1a2, Atp1a3, Atp1a4, Atp1b1, Atp1b2, Atp1b3, Atp2b1, Atp2b3, Atp4a, Atp4b, Calm2, Cav1,
Chrna4, Dlg1, Fgf12, Fxyd1, Fxyd2, Fxyd3, Fxyd4, Fxyd5, Fxyd6, Fxyd7, Gja1, Hamp, Hamp2, Heph, Kcna2, Kcna5, Kcnb1, Kcnd3, Kcne1, Kcne2, Kcne3, Kcne4, Kcne5, Kcnh2, Kcnip1,
Kcnip2, Kcnk18, Kcnn4, Kcnq1, Kcnt2, Nedd4, Nedd4l, Nppa, Oscp1, Pim1, Ralbp1, Rgs9, Slc17a3, Slc22a18, Slc22a2, Slc24a4, Slc27a1, Slc29a4, Slc30a1, Slc30a10, Slc30a2, Slc30a4, Slc35g1, Slc36a2, Slc38a5,
Slc40a1, Slc47a1, Slc47a2, Slc4a4, Slc8a1, Slc8a2, Slc8a3, Slc9a1, Tmem163, Wnk4, Wwp2, Xpr1, Ywhae

Gene set: GOBP_EXPORT_ACROSS_PLASMA_MEMBRANE
export across plasma membrane
Exact source: GO:0140115
